Organism: Homo sapiens
Source: Harmonizome dataset COMPARTMENTS Text-mining Protein Localization Evidence Scores
Set type: cellular component
Association: protein-cellular component associations from automated text-mining of biomedical literature
Measurement: association by text-mining

Genes (123):
RDH12 RHO KCNV2 NGB RDH8 RBP3 C11orf40 GPR75 RDH5 RDH13 DHDDS RCVRN ABCA4 MYO3B FAM161B SDR9C7 CRYAA ST3GAL2 FAM161A RLBP1 SLC30A3 MTNR1B CRB1 MTNR1A ACAD9
CERKL GKN1 PDE6D CYGB BBS5 TNFSF18 STARD3 SLC16A7 CPT1C AIPL1 MFRP NRL NCALD SLC16A4 UNC119 TULP1 KCNQ5 SLC16A3 GAB1 RS1 RDH11 FNBP1 NUB1 ARR3 ST3GAL1
MYO3A TRPM1 SH3PXD2B CRLF1 KIF3A ELOVL4 ALDH5A1 CRYBB2 RPGRIP1 KCNQ4 UCHL3 SLC5A8 SLC5A12 PRPF3 FOXD3 TRPM3 CERK PRPH2 C1QTNF5 FOXN1 FGF5 RTN1 EDEM1 PRKG1 CYP27A1
NR2E3 EIF2S1 SAG GUCY2F KIF3B TBXAS1 GOT2 HTN3 MSRA TRPV2 GLS SYNJ1 FIG4 ABAT EIF2AK3 GLS2 CRYGS WFS1 PRDX3 HCN1 RPGR HCN2 CTBP2 ROM1 BEST1
CPT1A GOT1 TRPC5 PDC TRPM7 TRPC4 EDN3 MCOLN1 UBC CASP3 SOD2 RHD F10 XRCC1 RPS27A MYD88 RPE65 CDIPT PYGB PYGL IL13 PYGM UBB

Set: photoreceptor inner segment
The inner segment of a vertebrate photoreceptor containing mitochondria, ribosomes and membranes where opsin molecules are assembled and passed to be part of the outer segment discs. (Gene Ontology, GO_0001917)
